microRNA: cfa-miR-376c
Species: Canis lupus familiaris
Database: miRDB v6.0
Method: targets predicted by MirTarget, scored from 50 to 100; a score above 80 is most likely real

Predicted targets, score 80 to 90 (32):
ADAM12, ATP5J2, BTBD8, C3H15orf40, CADM2, CRISPLD1, ETV1, G6PC1, GOSR1, HECA, KCTD1, KLHL1, LOC100688626, LOC102151856, LOC612537, LRGUK, MAMDC2, PTGR2, PTPDC1, PTPRD, SECISBP2L, SLITRK1, SVIP, TAF13, TC2N,
TMEM161B, UBE2W, ZBTB25, ZBTB33, ZNF281, ZNF570, ZNF599

Predicted targets, score 90 to 100 (9):
GFRA1, HSD17B6, MTBP, NHLH2, PDE4D, RANBP3L, RNGTT, STMN1, WEE1

Transcript models since retired from RefSeq, score 80 or more (76):
- XM_014115623
- XM_014115618
- XM_014106784
- XM_014115642
- XM_014120879
- XM_005631162
- XM_005622275
- XM_005628575
- XM_005632017
- XM_014106773
- XM_014117754
- XM_014117753
- XM_014106774
- XM_005637762
- XM_005618848
- XM_005632019
- XM_005633839
- XM_005615982
- XM_014115622
- XM_005627424
- XM_014117752
- XM_535146
- XM_014108915
- XM_546162
- XM_005632016
- XM_003431985
- XM_014108583
- XM_005633838
- XM_014118268
- XM_014106775
- XM_014120880
- XM_005631164
- XM_005642288
- XM_005627037
- XM_014114543
- XM_005632018
- XM_014106766
- XM_005631163
- XM_014115633
- XM_014108916
- XM_014106255
- XM_014115626
- XM_005631165
- XM_005625523
- XM_014108914
- XM_014117755
- XM_005623151
- XM_005627039
- XM_014115639
- XM_014115132
- XM_014115624
- XM_005631161
- XM_014115490
- XM_014109096
- XM_005617066
- XM_014108917
- XM_014118028
- XM_014117757
- XM_005627425
- XM_005627035
- XM_540561
- XM_014117756
- XM_014115641
- XM_003433553
- XM_014115620
- XM_014114842
- XM_845605
- XM_014108918
- XM_005627898
- XM_005625525
- XM_005641761
- XM_014109555
- XM_005631168
- XM_014118027
- XM_014118899
- XM_005627034
